joint laxity, short stature, and myopia
Danio rerio, Alliance of Genome Resources disease annotations

A syndrome characterized by joint laxity, short stature, and severe myopia with prominent eyes that has material basis in homozygous mutation in the GZF1 gene on chromosome 20p11.

Identifier: DOID:0070748
Synonyms: GZF1-related condition; JLSM
Parent terms: is a autosomal recessive disease; is a myopia; is a syndrome; is a Joint Instability; is a Multiple Abnormalities; is a Dwarfism
Evidence codes: IEA electronic annotation

Associated genes (1):
- gzf1 (GDNF inducible zinc finger protein 1): implicated via orthology, IEA based on GZF1 (Hsa)
